microRNA set: positive regulation of heart rate by epinephrine (GO:0003065)
Species: Rattus norvegicus
Database: miEAA, GO Annotations indirect mature

microRNAs (4):
rno-miR-29c-3p rno-miR-21-5p rno-miR-293-5p rno-miR-338-3p
